Phenotype: decreased DN4 thymocyte number
Species: Mus musculus
Database: Mouse Genome Informatics, Mammalian Phenotype annotations of single-gene genotypes
Description: reduced number of thymocytes that have the cell surface marker phenotype CD4-negative, CD8-negative, CD44-negative, CD25-negative, and pre-TCR-positive.
Identifier: MP:0010136
Synonyms: decreased DN4 alpha-beta immature T lymphocyte number; decreased DN4 alpha-beta immature T-lymphocyte number; decreased DN4 cell number; decreased DN4 immature T cell number; decreased DN4 immature T-cell number; reduced DN4 alpha-beta immature T lymphocyte number
Parent terms: is a decreased thymocyte number; is a decreased double-negative T cell number

Genes whose perturbation gives this phenotype (9):
- Cdk6 (cyclin dependent kinase 6): Cdk6<tm2.1Phin>/Cdk6<tm2.1Phin> PMID:21508411; Cdk6<tm4.1Phin>/Cdk6<tm4.1Phin> PMID:21508411
- Dclre1c (DNA cross-link repair 1C): Dclre1c<m1Brck>/Dclre1c<m1Brck> PMID:24069355
- Lrrc8a (leucine rich repeat containing 8A VRAC subunit A): Lrrc8a<tm1.1Geha>/Lrrc8a<tm1.1Geha> PMID:24752297
- Pole3 (polymerase (DNA directed), epsilon 3 (p17 subunit)): Pole3<tm1(KOMP)Vlcg>/Pole3<tm1(KOMP)Vlcg> PMID:32553171; Pole3<em3Tbo>/Pole3<em3Tbo> PMID:32553171; Pole3<em4Tbo>/Pole3<em4Tbo> PMID:32553171
- Prkch (protein kinase C, eta): Prkch<tm1.2Gasc>/Prkch<tm1.2Gasc> PMID:22155788
- Ptcra (pre T cell antigen receptor alpha): Ptcra<tm1Vbo>/Ptcra<tm1Vbo> PMID:17555992; Ptcra<tm1(icre)Hjf>/Ptcra<tm1(icre)Hjf> PMID:23509324
- Ptprc (protein tyrosine phosphatase receptor type C): Ptprc<m1Smv>/Ptprc<m1Smv> PMID:24068938
- Snrnp40 (small nuclear ribonucleoprotein 40 (U5)): Snrnp40<em1Btlr>/Snrnp40<swp> PMID:31427773
- Zbtb1 (zinc finger and BTB domain containing 1): Zbtb1<m1Btlr>/Zbtb1<m1Btlr> PMID:22201126
